Organism: Homo sapiens
Source: Enrichr library Rummagene signatures
Set type: gene sets mined from supplementary tables of open-access papers
Resource: https://rummagene.com/

Labelled up (246):
ACR, ACSL3, ADGRA2, ADGRF3, AGMAT, AGR2, ANKRD29, APOD, ARHGAP28, ASRGL1, ATAD3A, ATAD3B, ATAD3C, ATP10B, ATP13A4, ATP8A2, BARX2, BEND4, BOC, CA11, CAB39L, CACNA1E, CACNA2D4, CACNG4, CAP2,
CAPN8, CARTPT, CCDC141, CCL20, CCND2, CD274, CD4, CDH23, CDH5, CENPN, CERK, CHGB, CHPT1, CHRNA2, CHST1, CHST2, CNKSR3, CREB3L4, DACT1, DDC, DDR2, DEUP1, DHRS7, DNAAF1, DNAI1,
DNAJC12, DNAJC5B, DSEL, EFHC2, EFNB2, EIF1B, ELL2, EML5, EML6, EMP3, EMX2, EPHA6, FAM110B, FAM13A, FERMT2, FHAD1, FIBIN, FLRT2, FOSL2, FOXD4, FOXD4L1, FOXD4L3, FOXD4L4, FOXD4L5, FOXD4L6,
FOXF2, FRS3, FRY, FSCN2, FST, FXYD6, FXYD6P3, GALNTL6, GAP43, GCNT3, GGN, GIPR, GNAI1, GPNMB, GREB1, GRHL1, GSTA1, GSTA2, GSTA3, GSTA5, GUCY1A1, HEG1, HERC3, HHEX, HMGCS2,
HSD17B3, ICA1L, ID1, IFIT2, IGFBP5, IL12A, IL1RAPL1, IL36RN, INPP4B, JAG1, KCNA1, KCNA2, KCNS2, KIF13B, KLF6, KRT14, KRT75, LAMA3, LAMP3, LFNG, LIPF, LRMDA, LRRC31, LTBP1, MAF,
MAMLD1, MAPK10, MCCC2, MPP4, MT3, MUC15, MYH15, MYO3B, MYO7A, NAALADL2, NANOG, NANOGP1, NANOGP8, NDP, NEDD9, NKAIN3, NKX2-1, NLRC5, NPC1, NR2F1, NTNG1, NTRK2, NXNL2, PAG1, PALM,
PBX3, PDE6A, PDLIM5, PILRB, PIP5K1B, PLCH1, PLEKHH1, PLGRKT, PLSCR1, PMEPA1, PPM1L, PRKG1, PRRT1, PRSS1, PRSS2, PRSS3, PRSS3P2, PTAFR, PTGER3, PTPRH, PYROXD2, RBP3, RDH11, RDX, RHBDF2,
RHOBTB3, RIMBP2, RLN1, RLN2, RND3, RNF43, RPGRIP1, RWDD2A, S100A14, S1PR3, SCNN1B, SCNN1G, SCUBE2, SEMA3A, SEMA6D, SGK1, SLC10A7, SLC22A13, SLC22A3, SLC30A4, SLC41A1, SLC45A3, SLC4A4, SOX15, SOX7,
SPAG6, SPDEF, SPON2, ST6GALNAC4, ST8SIA1, STAB2, STEAP1, STEAP1B, STEAP2, STEAP4, SYTL4, TAOK3, TAS2R13, TBPL1, THRB, TIMP3, TMC5, TMTC2, TNFAIP2, TNFRSF19, TNFSF4, TOX3, TRAF5, TRIM36, TSC22D3,
TSNAXIP1, TSPAN12, UBE2E3, UGT2B10, UGT2B11, UGT2B15, UGT2B17, UGT2B28, UGT2B4, UGT2B7, UTRN, UTS2, VGLL4, VSIG8, VTCN1, VWA5B2, WIPF3, WNT5A, ZC3H12A, ZMIZ1, ZNF319

Gene list: PMC5109294-celldisc201641-s4.xls-Both Up 1 5Down 0 67P 0 05-Unnamed 1
Study: PMC5109294
